# Cytosolic part

Organism: Homo sapiens
Source: Enrichr library Jensen COMPARTMENTS
Set type: proteins located in a subcellular compartment
Resource: http://compartments.jensenlab.org/

Genes (204):
AHR, AHSP, AIM2, APAF1, APOD, BAG6, BCAS4, BLOC1S1, BLOC1S2, BLOC1S3, BLOC1S4, BLOC1S5, BLOC1S6, CARD8, CASP1, CASP10, CASP4, CASP5, CASP8, CASP9, CCT2, CCT3, CCT5, CCT6A, CCT6B,
CCT7, CCT8, CFLAR, CHUK, CIAO1, CIAO2B, CIAO3, COA1, CYB5R3, DTNBP1, EIF2AK4, ENO1, ENO2, ENO3, ENO4, ERC1, FADD, FAU, FXR2, GET4, GSDMD, GUCY1A1, GUCY1A2, GUCY1B1, GUCY2C,
GUCY2D, GUCY2F, HBA1, HBA2, HBB, HBD, HBE1, HBG1, HBG2, HBM, HBQ1, HBZ, HPS1, HPS3, HPS4, HPS5, HPS6, IDE, IKBKB, IKBKG, KXD1, METAP1, MMS19, MRPL4, MRPS18A,
MRPS18C, NAA10, NAA11, NLRC4, NLRP1, NLRP3, NLRP6, NPR1, NPR2, NUFIP1, PFKFB1, PFKL, PFKM, PPARGC1A, PSMC1, PSMC2, PSMC3, PSMC4, PSMC5, PSMC6, PSMD1, PSMD14, PSMD2, PYCARD, PYDC1,
REPIN1, RIPK1, RIPK3, RPL10, RPL10A, RPL10L, RPL11, RPL12, RPL13, RPL13A, RPL14, RPL15, RPL17, RPL18, RPL18A, RPL19, RPL21, RPL22, RPL22L1, RPL23, RPL23A, RPL24, RPL26, RPL26L1, RPL27,
RPL27A, RPL28, RPL29, RPL3, RPL30, RPL31, RPL32, RPL34, RPL35, RPL35A, RPL36, RPL36A, RPL36AL, RPL37, RPL37A, RPL38, RPL39, RPL39L, RPL3L, RPL4, RPL41, RPL5, RPL6, RPL7, RPL7A,
RPL7L1, RPL8, RPL9, RPLP0, RPLP1, RPLP2, RPS10, RPS11, RPS12, RPS13, RPS14, RPS15, RPS15A, RPS16, RPS17, RPS18, RPS19, RPS2, RPS20, RPS21, RPS23, RPS24, RPS25, RPS26, RPS27,
RPS27A, RPS27L, RPS28, RPS29, RPS3, RPS3A, RPS4X, RPS4Y1, RPS4Y2, RPS5, RPS6, RPS7, RPS8, RPS9, RPSA, RRM1, RRM2, RRM2B, RSL24D1, SNAPIN, SURF6, TCP1, TICAM1, TSC1, TSC2,
UBA52, UBL4A, UCHL5, ZNF622
